# Familial progressive hyperpigmentation

Organism: Homo sapiens
Source: Orphanet rare diseases and associated genes

Familial progressive hyperpigmentation is a rare, genetic, skin pigmentation anomaly disorder characterized by irregular patches of hyperpigmented skin which present at birth or in early infancy and increase in size, number and confluence with age. Affected areas of the body include the face, neck, trunk and limbs, as well as the palms, soles, oral mucosa and conjunctiva. No hypopigmentation macules are observed and no systemic diseases are associated.

Associated genes (1):
- KITLG (KIT ligand): disease-causing germline mutation(s) (gain of function), PMID:19375057

Identifier: ORPHA:79146
Parent terms: is a Genetic hyperpigmentation of the skin; is a Hyperpigmentation of the skin
